ADIRF
Homo sapiens, miEAA, miRTarBase mature

microRNAs (13):
- hsa-miR-151a-5p
- hsa-miR-151b
- hsa-miR-1914-3p
- hsa-miR-3184-5p
- hsa-miR-3689d
- hsa-miR-423-5p
- hsa-miR-486-3p
- hsa-miR-5194
- hsa-miR-6134
- hsa-miR-6734-5p
- hsa-miR-6738-5p
- hsa-miR-6805-5p
- hsa-miR-6851-5p
